Gene set: PMC8437979-41467 2021 25664 MOESM4 ESM.xlsx-Up-regulated genes-Unnamed 1
Species: Homo sapiens
Database: Enrichr library Rummagene signatures
Study: PMC8437979
Set type: gene sets mined from supplementary tables of open-access papers
Resource: https://rummagene.com/

Labelled up (36):
- MMP15 (matrix metallopeptidase 15)
- OLFML2A (olfactomedin like 2A)
- CDKN2D (cyclin dependent kinase inhibitor 2D)
- NCF1B (neutrophil cytosolic factor 1B (pseudogene))
- MAPK6 (mitogen-activated protein kinase 6)
- ID2 (inhibitor of DNA binding 2)
- ADGRE5 (adhesion G protein-coupled receptor E5)
- UBE3C (ubiquitin protein ligase E3C)
- ITGB1 (integrin subunit beta 1)
- ADGRE2 (adhesion G protein-coupled receptor E2)
- SLC25A24 (solute carrier family 25 member 24)
- NCF1 (neutrophil cytosolic factor 1)
- GLIPR1 (GLI pathogenesis related 1)
- NCF1C (neutrophil cytosolic factor 1C (pseudogene))
- LIMK1 (LIM domain kinase 1)
- ANTXR2 (ANTXR cell adhesion molecule 2)
- CEP19 (centrosomal protein 19)
- FTH1 (ferritin heavy chain 1)
- SH3PXD2A (SH3 and PX domains 2A)
- SSH3 (slingshot protein phosphatase 3)
- TMED5 (transmembrane p24 trafficking protein 5)
- MYH9 (myosin heavy chain 9)
- PLP2 (proteolipid protein 2)
- CFL2 (cofilin 2)
- TULP3 (TUB like protein 3)
- PTPN14 (protein tyrosine phosphatase non-receptor type 14)
- SDC4 (syndecan 4)
- CDKN1A (cyclin dependent kinase inhibitor 1A)
- SLC16A3 (solute carrier family 16 member 3)
- BTG2 (BTG anti-proliferation factor 2)
- ITGA5 (integrin subunit alpha 5)
- SSH1 (slingshot protein phosphatase 1)
- TWF1 (twinfilin actin binding protein 1)
- NRBP1 (nuclear receptor binding protein 1)
- LAMB3 (laminin subunit beta 3)
- ANXA1 (annexin A1)
